Organism: Rattus norvegicus
Source: miEAA, miRWalk GO mature

microRNAs (9):
rno-miR-1-3p rno-miR-146a-5p rno-miR-15b-5p rno-miR-16-5p rno-miR-195-5p rno-miR-214-3p rno-miR-290 rno-miR-29a-3p rno-miR-322-5p

microRNA set: GO0005813 centrosome
